Organism: Homo sapiens
Source: Harmonizome dataset PFOCR Pathway Figure Associations 2024
Set type: pathway
Association: protein-pathway associations extracted from figures in published literature
Measurement: association by literature curation

Genes (45):
- EPAS1 (endothelial PAS domain protein 1)
- NAB2 (NGFI-A binding protein 2)
- IRF2 (interferon regulatory factor 2)
- FOXL2 (forkhead box L2)
- NOTCH1 (notch receptor 1)
- CITED2 (Cbp/p300 interacting transactivator with ED-rich tail 2)
- MT-CO2 (mitochondrially encoded cytochrome c oxidase II)
- SP100 (SP100 nuclear body protein)
- ATF3 (activating transcription factor 3)
- BATF3 (basic leucine zipper ATF-like transcription factor 3)
- IRF1 (interferon regulatory factor 1)
- ETS2 (ETS proto-oncogene 2, transcription factor)
- JUN (Jun proto-oncogene, AP-1 transcription factor subunit)
- TAF4B (TATA-box binding protein associated factor 4b)
- AHR (aryl hydrocarbon receptor)
- KDM5B (lysine demethylase 5B)
- REL (REL proto-oncogene, NF-kB subunit)
- RELA (RELA proto-oncogene, NF-kB subunit)
- E2F1 (E2F transcription factor 1)
- ETS1 (ETS proto-oncogene 1, transcription factor)
- MAP10 (microtubule associated protein 10)
- BMP2 (bone morphogenetic protein 2)
- NFKBIZ (NFKB inhibitor zeta)
- NKRF (NFKB repressing factor)
- MYC (MYC proto-oncogene, bHLH transcription factor)
- CXCL3 (C-X-C motif chemokine ligand 3)
- SMAD4 (SMAD family member 4)
- CEBPB (CCAAT enhancer binding protein beta)
- RELB (RELB proto-oncogene, NF-kB subunit)
- PML (PML nuclear body scaffold)
- ELF4 (E74 like ETS transcription factor 4)
- FOXO3 (forkhead box O3)
- SERPINB2 (serpin family B member 2)
- HDAC2 (histone deacetylase 2)
- MEOX2 (mesenchyme homeobox 2)
- IRF3 (interferon regulatory factor 3)
- NFKBIE (NFKB inhibitor epsilon)
- CXCL2 (C-X-C motif chemokine ligand 2)
- TP73 (tumor protein p73)
- EGR1 (early growth response 1)
- KLF2 (KLF transcription factor 2)
- ERG (ETS transcription factor ERG)
- DACH1 (dachshund family transcription factor 1)
- BTG3 (BTG anti-proliferation factor 3)
- DKK1 (dickkopf Wnt signaling pathway inhibitor 1)

Gene set: PMC3022823__F7
FBPA clustering on gene expression after direct irradiation (Pathway Figure Optical Character Recognition, )
Study: PMC3022823
Link: https://pfocr.wikipathways.org/figures/PMC3022823__F7.html
